Compounds and their targets, Probes & Drugs
Organism: Homo sapiens
Each line gives the genes, then the name.

THRB (biochemical pActivity 9.0); LMNA (biochemical pActivity 4.6) -> PD229626
THRB (biochemical pActivity 9.0); MAPT (biochemical pActivity 4.7) -> PD234011
THRB (biochemical pActivity 9.33); THRA (biochemical pActivity 9.29) -> CGS-23425
THRB (biochemical pActivity 9.33; cellular pActivity 7.21); THRA (cellular pActivity 5.82) -> CHEMBL125946
THRB (covalent; biochemical pActivity 4.07; cellular pActivity 4.07); THRA (covalent) -> PD135835
THRB (covalent; biochemical pActivity 4.0; cellular pActivity 4.0); THRA (covalent) -> PD135846
THRB (covalent; biochemical pActivity 4.21; cellular pActivity 4.21); THRA (covalent) -> PD135838
THRB (covalent; biochemical pActivity 4.25; cellular pActivity 4.25); THRA (covalent; biochemical pActivity 4.22) -> PD135837
THRB (covalent; biochemical pActivity 4.63; cellular pActivity 4.63); THRA (covalent; biochemical pActivity 4.28) -> PD135970
THRB (covalent; biochemical pActivity 4.75; cellular pActivity 4.75); THRA (covalent; biochemical pActivity 4.72) -> PD135972
THRB (inhibitor) -> GC-24
THRS (biochemical pActivity 6.88) -> PD096128
THYA (biochemical pActivity 4.62); TMP1 (inhibitor) -> Sp-722
THYA (biochemical pActivity 5.1) -> PD005119
THYA (biochemical pActivity 5.16) -> PD005837
THYA (biochemical pActivity 5.39); TMP1 (biochemical pActivity 5.39) -> PD005895
THYA (biochemical pActivity 5.47); TYMS (biochemical pActivity 4.31); TMP1 (inhibitor) -> N,O-Didansyl-L-Tyrosine
THYA (biochemical pActivity 5.52) -> NSC 731130
THYA (biochemical pActivity 5.7); TYMS (biochemical pActivity 4.09) -> PD005123
THYA (biochemical pActivity 5.85); TYMS (cellular pActivity 6.08) -> PD060223
THYA (biochemical pActivity 6.0); TMP1 (inhibitor) -> PD004647
THYA (biochemical pActivity 6.48); TMP1 (inhibitor) -> Sp-876
THYA (biochemical pActivity 7.54) -> PD195095
THYA (biochemical pActivity 7.85); TYMS (biochemical pActivity 7.85; cellular pActivity 7.74); TMP1 (inhibitor) -> PD059482
THYA (inhibitor; covalent) -> PD195571
TIM10 (biochemical pActivity 4.21); LMNA (biochemical pActivity 6.8) -> PD228375
TIM10 (biochemical pActivity 4.35) -> PD231282
TIM10 (biochemical pActivity 4.75); KMT2A (biochemical pActivity 5.95); ALDH1A1 (biochemical pActivity 4.95) -> WAY-382198
TIM23 (biochemical pActivity 4.82) -> WAY-300015
TIM23 (biochemical pActivity 4.87); SKA (biochemical pActivity 5.58) -> PD233128
TIM23 (biochemical pActivity 4.91); AMPC (biochemical pActivity 4.35) -> WAY-307066
TK (biochemical pActivity 5.46); TK1 (inhibitor) -> PD007225
TK (biochemical pActivity 5.48) -> CF1743
TK (biochemical pActivity 5.89); UL23 (biochemical pActivity 5.98); TK1 (inhibitor; biochemical pActivity 7.3) -> PD007924
TK (biochemical pActivity 6.21); UL23 (biochemical pActivity 5.57) -> PD095909
TK (biochemical pActivity 6.82); UL23 (biochemical pActivity 5.46) -> N2-(3-trifluoromethylphenyl)guanine
TK1 (biochemical pActivity 4.7); UL23 (biochemical pActivity 5.38); TK2 (biochemical pActivity 4.7) -> PD182671
TK1 (biochemical pActivity 4.79) -> North-methanocarbathymidine
TK1 (biochemical pActivity 4.8) -> PD128924
TK1 (biochemical pActivity 4.85) -> PD151333
